pharyngeal nerve
Caenorhabditis elegans, WormEnrichr library Anatomy AutoRIF Predicted zscore

Set type: genes predicted for the term from their co-expression with genes already linked to it

Genes (200):
F20D6.8, ccb-1, madd-4, gbb-2, DH11.5, gpcp-1, unc-13, ZK265.7, F54E4.3, tbc-8, ptp-3, Y9C2UA.1, sbt-1, eat-4, trp-2, gpa-7, rpy-1, C03H5.6, Y64G10A.7, aat-5, unc-58, rgs-6, aex-3, amt-3, ida-1,
srsy-2, unc-25, hif-1, ckr-2, H11E01.3, daf-37, nrsn-1, dyn-1, nep-26, drn-1, lgc-39, cah-6, dgk-5, fmil-1, pll-1, kcnl-3, unc-10, kin-2, clh-2, cal-4, prhg-1, arcp-1, H10E21.5, egl-2, unc-80,
snt-4, gbb-1, dop-2, sue-1, zfh-2, mfsd-6, sad-1, tag-180, slo-2, sul-2, npr-18, jnk-1, T12A7.2, C29H12.6, ssr-2, ptp-1, pdfr-1, pde-1, ncx-4, frpr-9, shl-1, npr-16, slo-1, camt-1, dgk-3,
dmsr-8, glc-3, rab-3, C26D10.6, T07F12.4, nlp-8, rbf-1, cho-1, unc-103, VM106R.1, W05H12.1, F21D12.3, lim-9, tom-1, clip-1, cest-19, frm-8, M03C11.1, nep-11, nca-2, lgc-56, tyra-3, exp-2, cha-1, T28D6.5,
egl-21, npr-7, F32B5.7, cmk-1, unc-18, pde-4, kin-1, mgl-3, glb-24, twk-2, unc-77, nssp-60, ilcr-1, tpa-1, apt-9, egl-8, F58H1.7, unc-7, unc-9, daf-5, Y54G2A.26, glb-25, twk-17, unc-14, dmsr-1,
K05F1.6, nhr-1, rimb-1, pde-3, seb-3, unc-79, F19C6.3, tax-6, lec-3, H01G02.3, acy-2, ptl-1, ZC581.9, unc-104, bug-1, jip-1, plc-1, nssp-70, K02F2.5, unc-43, inx-1, pghm-1, unc-41, jph-1, syd-1,
ubc-17, mpz-1, nlp-14, npr-3, nlp-13, F54C9.7, marc-5, lin-14, cdka-1, zig-5, syg-1, unc-36, lev-10, unc-1, trk-1, nep-21, klp-4, kcnl-1, unc-2, dop-1, rhgf-1, snt-3, nlp-18, F28E10.1, pitp-1,
cpna-5, tbc-16, dop-5, nrx-1, T28D6.4, qui-1, cfi-1, flp-9, kvs-3, flp-1, cab-1, sol-1, pdf-1, olrn-1, gar-2, abts-3, lad-2, aexr-3, lge-1, unc-73, F10E7.9, dgk-1, F54G2.1, sipa-1, npr-2
